Organism: Homo sapiens
Source: Harmonizome dataset HMDB Metabolites of Enzymes
Set type: metabolite
Association: protein-metabolite associations by manual literature curation
Measurement: association by literature curation

Genes (8):
ACP6 AGK ENPP6 LIPE MGLL MOGAT1 MOGAT2 MOGAT3

Set: MG(0:0/18:2(9Z,12Z)/0:0)
Link: http://www.hmdb.ca/metabolites/HMDB11538
